Set: hypocotyl (part 1 of 2)
Species: Homo sapiens
Database: Harmonizome dataset TISSUES Text-mining Tissue Protein Expression Evidence Scores
Description: The part of the axis of a plant embryo or seedling below the cotyledon. (BRENDA Tissue and Enzyme Source Ontology, BTO_0000613)
Set type: tissue
Association: protein-tissue associations from automated text-mining of biomedical literature
Measurement: association by text-mining

Genes (3487):
GUSB, PCK2, PCK1, KLK3, ALB, MGAM, INS, AFP, SPX, CAT, MDH1, MDH2, APOLD1, PLAT, ALPG, HAO2, ALPL, HAO1, ALPP, AMACR, CD4, GLUL, DNAH8, SOD2, SKAP2,
DECR1, F2, PPP3R1, SP6, GLDC, ACP3, GOT1, ERBB2, GOT2, CD68, NDUFB8, KRT7, CD34, FN1, AGPS, VIM, SMUG1, MYB, GFAP, LSM4, PGR, PCNA, BOLL, ENO2, GGT1,
ESR1, TGFB1, MMP9, ACE, EGFR, TNF, PAPSS1, GCG, IL1B, PYGL, PYGM, FTH1, PYGB, FTL, GSR, SST, GLB1, TARS1, TRIM37, NOTCH1, ICAM1, TP53, PIF1, IDH2, SYP,
TG, MBP, UGP2, TF, PKM, CALCA, APOE, F8, IRF6, RICTOR, PPAN, ME1, APP, MMP2, CD79A, LOX, G6PD, EDA, TSPO, CHGA, FBP1, LARS1, ATP12A, ATP4A, HBA2,
CBS, LYZ, ACRV1, HFE, ZNF135, NES, PRODH, AQP4, AIF1, SP9, KRT5, IL6, PFKM, MANBA, KLK15, MMP12, KRT19, TH, HBA1, AXIN2, IVD, GSTA4, LRP5, IGF1, GSTA3,
SRMS, GSTA2, GGT2P, GSTA1, PPY, PDPN, NPY, MOG, GAPDH, NCKAP1, FUS, TMPRSS2, CRP, ATN1, MNX1, PPA1, GJB6, KRAS, HK1, TERF1, DNTT, PTH, ITGA2, NCAM1, CSN1S1,
PKLR, VCAM1, CALM1, CCL2, NRAS, GPC3, CALM3, CALM2, FGF2, PPP1R17, MAP9, LAP3, ITM2B, PAOX, CS, TAC1, CASP3, ME2, HPGDS, TIMP1, LRBA, STK10, TNC, KRT20, CD44,
RBFOX3, MPO, REN, TTR, ASNS, IFNB1, CCM2, HRAS, ME3, TXN, ALK, POMC, ACHE, ACO1, NSA2, RNASEH2A, NAA15, F3, ETFA, HLA-B, ALG11, MATK, GAST, ATP11A, G6PC1,
PGRMC1, EFS, CD6, OCLN, CST7, DNAJC22, NPS, VWF, IDH1, PRRC2A, DCXR, ENTPD4, DCX, EMG1, EPGN, RDH11, PGP, DCN, IL2, BCHE, MRS2, ITGAM, GPR152, CYP2B6, PSEN1,
SPINK1, PRSS1, GSTP1, CLDN5, MMD, VEGFA, NLRX1, ACSL1, RBBP9, CP, CXCL10, HMOX1, PTPRM, CDH1, PTGDS, ALDH18A1, COL18A1, EDN1, CX3CR1, CXCL12, FOS, DBH, HSPA4, SLC25A1, NGF,
LGALS3, PPARGC1B, MMP7, MTR, GPI, KNG1, MVB12A, CDKN2A, BBOX1, PTPRC, UGDH, KDELR1, SPEG, KRT8, LEP, DET1, AR, CD163, TFRC, IGSF9, AQP1, ABCB1, MMP1, CCL3, NDUFAB1,
CASD1, TJP1, TAP1, SCP2, PGK1, VIP, PTGS2, GAL, SLC25A16, PLG, HMGA1, DPP4, CXCR3, CTSB, ARPP21, PTGDR, MIB1, PRR9, PROM1, ADH1A, AOX1, GDNF, LAX1, EDNRA, COCH,
BDNF, FLNA, SEC24B, ITGA4, CXCL2, SLC6A12, SLK, KLHL27, SLC6A16, NT5E, GPX5, GPX4, PLD3, THY1, GPX1, AGXT, SERPINC1, HAMP, ACO2, SLC6A13, MUC5B, GGPS1, NPEPPS, CXCL9, PGD,
FNTA, ADH5, SS18L1, MB, S100A9, SFTPD, CTSC, NADK, MACF1, AKT1, BFSP2, SELP, LGMN, SLC2A1, PRF1, SLC6A9, CILK1, INF2, IL1A, HGS, YME1L1, COMT, MEOX2, NOS3, B2M,
LSR, DDB1, SLC6A5, DMBX1, MED25, PLVAP, BLOC1S6, FOXL2, CTSD, TLR4, DSC1, EML4, PRR7, CCR2, TIMP2, SPP1, FASLG, BAX, SFTPB, OLIG2, CTSA, AMT, CCN2, CDIPT, MGAT4C,
IL10, NTS, HPR, CST3, FGF7, B3GAT1, GFER, PER1, NLRP2, FH, NKX2-1, SCGB1A1, MKI67, KCNK6, TUBB, CD86, MTHFD1L, KRIT1, PDGFB, PSAT1, FLT1, GPT2, PSORS1C2, IFNA1, GBA1,
SLC6A18, GNRH1, EEF1A1, ZBTB25, LTF, TGM1, CUTC, MPIG6B, PDSS1, ASL, ACTB, ACTG1, AMD1, SERPINA4, PPP1R12A, FGF1, FBL, JUN, SLC12A3, KIR2DL3, DGAT2L6, PRTN3, GLUD1, FBLL1, SHMT2,
HSPD1, LGALS1, TP63, CD82, GLRX, TMSB15A, LGALS4, PSMB4, CELA3B, HBE1, TYR, HAS1, FLNC, NF1, GZMB, SLC40A1, CARD17P, ARAF, SLC25A3, NID1, PRNP, SLC6A17, CHRM3, GLA, CPQ,
SLC49A4, SELE, TEF, PIK3C2A, ACAT1, CCL4, LDLR, PEG10, GJA1, VCAN, TPI1, OPRPN, GRP, EEF1A1P6, OR10K1, BBX, EFNA5, CELA1, LPCAT3, GML, INA, SFTPC, BRD1, FDFT1, ACAT2,
SPTBN1, CALB2, F9, S100B, WDR53, CCR5, GLUD2, ODC1, SRY, PLA2G1B, POR, MAPT, NLRC4, MLST8, IGFBP3, GNL1, PPCS, TAT, EXPH5, SUCLG2, GCM2, CXCL1, PNMA2, CTRC, DSG1,
RNASE3, ACAN, SPARC, SLC6A20, FDPS, CSF2, UBA52, OR4F29, CCK, MMP3, PLAU, IL2RA, MRM1, BLVRA, LAMB2, CX3CL1, CLU, POLI, UXS1, KRT14, MUC1, AGO1, MAP2, AOC3, PIGY,
TCERG1, MRC1, TFAP2A, ALLC, PI3, RPS16, TUBA1C, FSCN1, FBLN2, MTSS1, ORM2, MMP14, KIR2DL1, NBPF10, TXLNG, MON1A, ABRA, ACAA1, WNT10A, TLR2, NOC2L, SIX2, GLYCTK, ADGRV1, RB1,
HOPX, PPIG, WDFY2, MAFF, FOXP3, DSG3, ENTPD5, DHPS, PRL, GCK, IVL, CPN1, EWSR1, KRT18, TECR, SLC5A4, MLANA, WT1, HP, CWC15, GCFC2, THBD, ISYNA1, SHMT1, CIRBP,
PNP, DGAT1, TUB, NBPF8, SERPINA1, LBR, CCND1, MLX, PAH, ENGASE, ESAM, GSX1, MBD1, PRAMEF12, MED20, FES, ABCA3, BCR, OXSM, CYP1A1, CYP20A1, GREM2, TRPC4AP, HCCS, CALR,
MME, SOX9, DMRTA1, PTGS1, HLA-C, SETD2, SERPINB1, BTNL2, MAP4, PPARG, TMEM204, OPRK1, GPT, MKS1, MBTPS1, NPTXR, ZDHHC22, IL1R1, SLC6A14, PTOV1, DUSP11, KMT2A, SDF2, PTH1R, ARG2,
MET, SORD, CLDN1, MPI, TRH, ELN, ATP8A1, PDCD10, NDUFS7, ARPC2, BRCA1, ENO1, GSTM1, CLDN7, SCHIP1, CRY1, PER2, CYP4F22, OR10T2, MYD88, GH1, AFF2, ADA, SMOX, CAMP,
CAND2, ENTPD8, EXOC6B, HSP90AA1, SAG, EPCAM, TREH, RNASE1, SLC15A4, ACKR1, NGLY1, IGF2, ABCC3, PGAM2, PER3, SRM, BCKDHA, OPA3, LY75, CD38, GALP, TNFSF13B, FOLH1, RAB17, STPG1,
SELL, NME2, CYB5A, HMGCR, OTC, ELANE, ADH4, EXOC7, CAV1, WDR20, HHAT, APOB, LCK, CA2, ACSS2, PRKCSH, CXCL8, PROS1, SMAD4, MMP13, NPPA, SEBOX, OAT, TP53INP1, PIN1,
PPOX, PRAMEF20, CTNNB1, RPS19, DAND5, MRPS7, GANC, SECISBP2, PDGFRA, PGAM1, TAF9, CCNK, GPANK1, BMP2, NAA10, CYP2E1, LXN, CA6, PRLR, CD40, TBL3, FGFR2, IL4, BPGM, ESR2,
USF2, ANKRD11, TUBB1, CTU2, CASK, EXTL3, BCAN, PIGG, ESCO2, PFN2, SERPINE1, CD99, NCAN, CD5, XPR1, SETD1A, ENTPD1, ERG, ETV1, NOTUM, GAGE12F, HIF1A, CRYZ, SRC, ARG1,
PYCR1, HEXA, KRT10, UCHL3, ABCB4, LSS, PRB3, CADM1, HMGA2, PNLIP, MPV17, MDN1, LIM2, CASP8, IDE, PRB1, SDCBP, RGMB, TADA3, NLRC3, BIN2, TPO, SCN10A, H4C3, H4C2,
H4C1, H4C6, H4C5, H4C4, H4C12, H4C11, H4C9, H4C8, H4C15, H4C14, H4C13, TXNL4B, H4C16, IREB2, STING1, CFAP74, ERH, ATP5PO, NFXL1, CCL21, CSNK2B, PYY, FLG, CRYGD, NOS2,
INVS, TFR2, CINP, MN1, ENTPD3, HMX1, FBXL20, SMAD2, SLC26A2, DCD, UMPS, PDPR, TRIAP1, CA10, CA8, NOTCH3, TNFRSF1A, WFDC13, SLC6A15, MYLK, SLCO1B3, HMGB1, F5, CD19, MPG,
HLA-DRA, TFF3, MCM8, PRDX5, CD69, CCL5, MVK, BGN, PC, SPAG1, NPR1, TBP, CSTA, ZNF318, PLAUR, ZNF346, SEPTIN2, CCR7, VPS72, RNF6, HBB, SARNP, XPOT, MRPL11, ABCG2,
LYVE1, HLA-E, CA9, SSR1, HJV, SERPINF2, LIG3, TCHH, IFNA2, ANO1, SRI, GP5, SLC25A20, CXCR2, EIF5A, C5AR1, SLC6A7, KDR, UROD, HAND2, PTEN, COPS8, BRCA2, VCL, TOP1,
LALBA, CA4, TERF2, MTERF1, SLC5A7, PCSK7, IL1RN, SIX1, AURKAIP1, LATS1, XDH, PFN1, GOLPH3, PSORS1C1, ASPG, DICER1, DNM2, MAP4K5, COL4A1, MID2, GOT1L1, RBM27, RAB1A, PGF, ZFYVE1,
FLVCR2, ACAA2, OR3A2, SLC6A1, CD59, PROP1, KRT34, CDK5R1, SERPINB6, POC1A, MS4A2, CA3, OLAH, RUNX1T1, CA1, BACE1, TMEM190, WRNIP1, SLC6A6, LUM, CHAT, ADK, PRKAR1A, SLAMF9, LPL,
AASS, FASN, RHO, AVP, RPS3A, CSN2, EZH2, ALAD, BSG, SLC6A11, SELENOM, NOTCH4, MAB21L1, RHOA, NRP1, PRDM11, TSC2, NFX1, CAPN1, PHGDH, CR2, KIN, AMELY, PROX1, TMEM154,
TMEM216, AGER, LIPT1, TSKU, ENPEP, AP1M2, HSPB8, SLC45A2, HBD, DNA2, MMP8, NAAA, SMAD7, COASY, WIPF2, TUBA1A, POLR3B, DMD, OR10J5, PYM1, CFTR, PAX6, AP2B1, UGT1A9, MGP,
AKR7A2, MAT1A, F7, MYBPC1, PCLAF, UGT1A1, PRKN, LRP4, CLCN1, BGLAP, CSH2, INPP1, STAB2, ZFYVE19, AP2M1, PVR, SQLE, XPNPEP1, CTSL, SLC16A8, ASGR2, CDX2, FECH, SERPINB3, ABAT,
C3, ACP7, PDYN, STK16, PAX2, SERPINA2, CLDN3, CA5B, SMPD1, PTPRZ1, ITGAL, RNASE10, ASIC5, HTRA1, HAPLN2, MCOLN1, BCL2, SLC6A8, HEXD, BDH1, COL1A2, FABP3, PPP1R14A, ARHGDIA, CYCS,
ASGR1, UBAC1, NEGR1, DYNC1I2, MORF4, TPST1, GLRA2, ADM, EPHB4, NR3C1, H3-7, UGT1A7, CALD1, VEGFC, TYMS, DDX21, ATP13A3, TGFB2, NEDD8, ANXA3, SPSB1, IFNG, H3-3B, H3-3A, UGT1A10,
SCCPDH, ADH1B, UGT1A8, UGT1A5, EPHA4, IL17A, CD55, BTF3, KRT75, PIP, UGT1A4, ANGPT1, PANX1, CDSN, CD40LG, BDKRB2, MAEA, PGM1, SIAE, NDUFS4, RAG2, GSTM2, TRIM29, SEMA5A, NOG,
NME1-NME2, KLHL2, CSH1, FABP9, MBNL1, GLO1, IDS, C6orf15, RPP14, LIPC, TMEM51, LST1, LIPK, FLAD1, AHR, NACAD, GANAB, SLC7A4, PPT1, HLX, ODAD2, LIF, CYP2D7, CD80, EIF3M,
PRDX6, NETO2, MARK4, ABI3, ADCYAP1, PLD5, CCT5, SCARB1, CCL20, ACACB, STC2, GSDMA, CHRM5, EFNB2, UBE2C, KRT6A, FER, CXCL11, NDC1, FA2H, LCAT, SLC16A7, UST, IFI44L, AMELX,
SSR2, PFDN2, TACC3, AQP9, YJU2B, DAXX, CYP2D6, USP18, FSCN3, MKKS, NKIRAS1, SUN1, TLR3, GALM, ID1, RETNLB, ALDH6A1, GJB1, HPSE2, MMP15, CACNB4, AMN1, FRMD6, CXCL16, CCL19,
SNRK, TPT1, PHB2, ECD, SLCO1B1, BCL2L1, PAF1, MLN, ABCC1, FBLIM1, IMPACT, HEXB, MTOR, CASP9, TNFRSF12A, CAPNS1, RPL22, FSCN2, SLC6A19, TUBA3D, CLEC17A, RRM1, SEPTIN1, CLEC2A, ANGPT2,
IGLV3-9, IGLL5, HPGD, PPP6R1, PTGES, MAPK14, PMVK, HBG2, JMJD6, IFNL3, MUC2, PTHLH, IL13, TNFRSF11A, SNRPD1, PAX7, HLA-A, HAND1, LCN2, SERPINE2, SLC10A3, SAMHD1, FOXH1, GAGE12I, ANKRD22,
ENG, WAPL, POLR2A, CLDN22, PPBP, SCRT1, CSTL1, ZHX2, HMGB2, CPOX, SHC4, CNGB1, HES2, HSD3B1, SLC71A2, DDA1, COL3A1, HGF, TUBA3C, CYP2A6, REXO1L1P, IGHV3-30, IARS1, PTX4, OGDH,
ASPRV1, CMA1, F12, PIDD1, CYP7A1, PARP1, NYNRIN, ROS1, ASMT, CCL11, GJB2, MSMB, DAG1, SLC10A2, ARF4, CHL1, CD24, NAIP, ATP7A, TKT, ZNF830, RPIA, FCN3, PANX3, EIF3E,
TNPO2, DUSP12, C1orf174, SLC30A1, EMX1, BZW1, DUSP8, LINS1, FAU, TRMT1, DKKL1, NHS, FAR1, ESYT1, CAD, ASB2, SPOCK1, TRIM25, GLE1, EQTN, UBE2D4, DSG2, SARM1, UBE2E1, HVCN1,
UBE2T, AKIP1, HTATIP2, UBE2E3, DSC3, JUP, SUB1, MYOG, PFN4, ATP6V0A1, PAPSS2, PLS1, RBMS2, GAA, NIPAL4, MYOD1, PLAC8, TBCD, ATAD2, SLC30A5, UBE2G2, GAPDHS, MAPK6, UBE2L3, GSX2,
PKP2, ACACA, IDI1, UBE2I, EXT1, SPHK1, RNASET2, GMPR, ILF3, DSP, RIPK4, HSPE1, EIF4A2, TMEM11, COLQ, UNK, LEFTY1, KRT1, ABCC11, DBI, PPME1, TCF19, UBE2A, APLF, CCHCR1,
CDH2, IRX2-DT, PTBP1, FBP2, FAM107A, GSS, AKNA, MUSTN1, PITPNM1, FLG2, POLR3GL, EN1, NR1D1, RAPGEF5, ACSM3, EDIL3, LEFTY2, GIPC1, MAP2K4, ZNF335, FDXR, CGA, C1D, RPL32, HIP1,
SLN, SCN2A, CPM, PIGP, ROM1, POLE, USP9X, POLN, MIB2, PHLPP1, HRNR, CDH4, SDSL, AGL, DCTN2, RHOC, SAE1, CD36, TNP2, ALOX12B, BIN3, CYP26A1, ACOT13, SDHAF3, CLMP,
MAP3K5, TPK1, THUMPD1, NR1H3, SYPL1, CLPP, CTRL, NSUN2, LYST, PRPF40B, TTN, PLN, ENDOU, SEC13, XPC, H3C6, ZNF174, PKP1, DNAJB6, NPPB, HIVEP2, H3C3, H3C10, ELP4, GNA12,
ADGRE1, SCARB2, H3C1, RPL21, ELP1, MYEF2, WFDC5, ATG10, MARCHF7, RGS2, PRKCZ, ABO, GATA4, RPL9, SP3, SKAP1, RACK1, CBY1, SLC35B4, XYLB, HLA-DRB5, MYH6, ANXA6, RPL29, WFDC12,
PLEKHB1, ZKSCAN7, PELO, TIMM17A, RYR2, BBS2, DSC2, TNNT2, PLCH2, ELF2, ARF5, LOXL3, RPE, NSMCE2, UGT8, NME3, NME4, CYFIP1, SIGLEC10, CHST8, OPN1LW, OPN1MW2, RPL13, TAGAP, OPN1MW,
RYR1, ZNF675, FADS3, TNNI3, SIX3, SLC27A1, LOXL4, SDHAF2, IK, CHORDC1, ECM2, ZBTB17, MEF2C, PPP3R2, EEA1, SCD, TXK, LMNA, GRIK2, ABCC8, DES, INTU, ATP2A2, TCTA, DCK,
LORICRIN, SLC8A1, RPS7, TUBE1, GCDH, CD2, SLC2A5, PCBP4, RAB23, ACOT7, FMN1, CHMP2A, COPB1, TRIM46, ATP5MC2, BAZ2A, EIF5A2, ATP5MC1, CAV3, STAT3, COG8, TST, PNMA1, TPCN2, NALF2,
SIX6, CASQ2, NASP, UBE2N, SHROOM2, ARHGAP6, TMBIM6, UGGT1, TYRO3, CFAP410, MEF2A, AURKB, SHH, MYCN, FZR1, TMEM131, ATP5MC3, FKBP1A, YWHAB, TOM1, SEC23A, PHF1, XIRP2, MYL2, GFPT2,
NGFR, STC1, CTF1, CASQ1, OLR1, HSPA8, EPO, KCNA5, TOMM20, CAMKK2, SLC16A5, RAB28, KLK1, WWOX, KIF22, SCN5A, AMY1C, AMY1B, AMY1A, TGM2, KCNJ2, MIPEP, GLG1, MYLIP, TPM1,
SIX5, RHOV, UAP1, MUSK, ADRB1, KCNQ1, PRM1, KRT2, ADCY2, EGLN2, EMD, HCN4, BDH2, ELP2, FBXO32, TAS1R2, BMP4, KRT37, CCT2, KCNJ11, MYF5, ELK3, SRF, KAT6A, CD9,
PTP4A3, SIK1, MAP2K3, CR1, GJA5, TBX5, SLC16A6, ATAD3C, HDAC5, SLC35A2, LDB3, GJC1, SLC35E2B, EEF2, PRKACB, SIX4, CIAPIN1, NKX2-5, BAK1, SMR3B, TFAM, SDF4, LINC00207, MAPRE1, MEF2D,
CELA2A, MAN2A1, FDX1, RFK, ST7, DVL1, NAGK, SND1, ADRB2, TMSB4X, NUDC, AKR1D1, TUBGCP4, OGA, MYCL, CCL24, CPA2, KCNE1, JPH2, LIN9, LRRC38, ACTC1, SYNRG, NFAT5, ELOVL5,
ARHGEF16, MYF6, SOS1, TGFB3, CHMP4C, BCO1, CER1, PADI4, CREB3L2, IRS1, PIGB, HCN2, MYBPC3, KCNA4, OGT, RORA, MAB21L2, CYP4A22, COX5B, SUGP1, CFI, AGK, PCP4, SCAMP2, KCNMA1,
CA12, SOS2, NDUFA1, DNAJC15, TMPO, AIPL1, NUDT3, ARHGEF1, INSR, KCNH2, FBXO7, GALK1, RABAC1, HDAC4, MNT, KCNJ5, CASR, TRDN, SYNCRIP, MYOCD, AJAP1, FEN1, KCNJ12, CRYAB, CSRP3,
CDK9, HK2, ATIC, VARS1, GALE, NSL1, DNAJC6, LRPAP1, PHC2, HSP90B1, OSTM1, CEP104, KCNC1, VPS52, KCNJ8, RPS3, GLRX2, TBX18, LTB, DNAI1, CAMK2B, SCN3A, KHK, NFATC3, PIK3CA,
PLEK, RAC2, MTCH2, CAMK2G, TMPRSS15, PRSS12, ACTA1, ANXA5, AGTR1, CNTN2, PLAGL2, NFKBIA, GCNT4, CACNA1S, PGC, SNRPA1, SGCD, HDAC9, SMCP, ANKRD1, PPARA, GNAQ, ADD3, GDF6, FXYD1,
AHCY, ETF1, ISL1, PRKD1, MSTN, RPS6KB1, KLK6, TPM3, SERPINB8, SIRT1, GSK3B, LOXL1, FOXRED1, MYOM2, PTPA, BNIP3, ACRBP, CD58, ANGPTL7, COL1A1, PGM2, A4GALT, CCND2, NRG1, RAB10,
FEZF1, PARVA, ANXA11, MCAT, BCS1L, NPHS1, ANK2, KCNJ4, S100A1, UTRN, RCAN1, LACTB, FUT4, XIRP1, SI, EFNB1, APRT, CYP4A11, MYRF, QDPR, SOX2, OBSCN, AKAP13, TCF4, BAG1
